PMC10363146-41598 2023 38681 MOESM1 ESM.pdf-457-ZNF295 ZBTB21
Homo sapiens, Enrichr library Rummagene transcription factors

Study: PMC10363146
Set type: gene sets mined from supplementary tables of open-access papers
Resource: https://rummagene.com/

Genes (27):
- AMMECR1L (AMMECR1 like)
- CCL8 (C-C motif chemokine ligand 8)
- TNFRSF10D (TNF receptor superfamily member 10d)
- TNFRSF10B (TNF receptor superfamily member 10b)
- IL1B (interleukin 1 beta)
- TNFRSF10C (TNF receptor superfamily member 10c)
- CCL2 (C-C motif chemokine ligand 2)
- STAT3 (signal transducer and activator of transcription 3)
- ZNF830 (zinc finger protein 830)
- RRAD (RRAD, Ras related glycolysis inhibitor and calcium channel regulator)
- AOC2 (amine oxidase copper containing 2)
- CYRIA (CYFIP related Rac1 interactor A)
- PLK3 (polo like kinase 3)
- ELOA (elongin A)
- LHX8 (LIM homeobox 8)
- SNAI1 (snail family transcriptional repressor 1)
- KCTD11 (potassium channel tetramerization domain containing 11)
- TNFRSF10A (TNF receptor superfamily member 10a)
- DUSP14 (dual specificity phosphatase 14)
- TAL1 (TAL bHLH transcription factor 1, erythroid differentiation factor)
- RRP12 (ribosomal RNA processing 12 homolog)
- ITGA5 (integrin subunit alpha 5)
- NCBP3 (nuclear cap binding subunit 3)
- HDC (histidine decarboxylase)
- INKA2 (inka box actin regulator 2)
- KLF6 (KLF transcription factor 6)
- IL4R (interleukin 4 receptor)
